GO term: regulation of skeletal muscle contraction via regulation of action potential
Species: Mus musculus
Database: Gene Ontology annotations
Description: Any process that modulates the frequency, rate or extent of skeletal muscle contraction by depolarization of muscle membrane and ionic fluxes.
Identifier: GO:0014861
Parent terms: is a regulation of skeletal muscle contraction; is a regulation of action potential
Regulates: regulates regulation of skeletal muscle contraction by action potential
Aspect: biological process
Evidence codes: IEA electronic annotation; ISO sequence orthology

Genes annotated directly (1):
- Kcnj2 (potassium inwardly-rectifying channel, subfamily J, member 2): involved in, IEA; ISO
